OMIM Gene-Disease Associations
Organism: Homo sapiens
Source: Harmonizome
Disease- or phenotype-causing gene mutations for heritable human diseases or phenotypes curated from biomedical publications

GATA4 (ventricular septal defect 1)
PITX3 (cataract 11, multiple types)
SMAD9 (pulmonary hypertension, primary, 2)
RAB3GAP1 (warburg micro syndrome 1)
CD36 ({coronary heart disease, susceptibility to, 7})
SCN4A (hyperkalemic periodic paralysis, type 2)
DNAL1 (ciliary dyskinesia, primary, 16)
PTGER2, TBX21 ({asthma, aspirin-induced, susceptibility to})
LOXL1 ({exfoliation syndrome, susceptibility to})
MPDZ (hydrocephalus, nonsyndromic, autosomal recessive 2)
HYT6 ({hypertension, essential, susceptibility to, 6})
CBLIF (intrinsic factor deficiency)
CDKN2A (melanoma and neural system tumor syndrome)
GNAS (acromegaly, somatic)
CLLS3 ({leukemia, chronic lymphocytic, susceptibility to, 3})
BCL6 (lymphoma, b-cell)
CFB ({hemolytic uremic syndrome, atypical, susceptibility to, 4})
KTCN3 (keratoconus 3)
PTPRQ (deafness, autosomal recessive 84a)
PEX26 (peroxisome biogenesis disorder 7a (zellweger))
DRC2 (ciliary dyskinesia, primary, 27)
TSHB (hypothryoidism, congenital, nongoitrous 4)
PCSK9 (hypercholesterolemia, familial, 3)
ERBB2 (glioblastoma, somatic)
GH1 (growth hormone deficiency, isolated, type ii)
HNF1A (hepatic adenoma, somatic)
CORD8 (cone-rod dystrophy 8)
NYS2 (nystagmus 2, congenital, autosomal dominant)
NBEAL2 (gray platelet syndrome; Gray platelet syndrome (GPS) is a rare inherited bleeding disorder characterized by macrothrombocytopenia, myelofibrosis, splenomegaly and typical gray appearance of platelets on Wright stained peripheral blood smear. (Orphanet Rare Disease Ontology, Orphanet_721))
FBN1 (aortic aneurysm, ascending, and dissection)
